Organism: Escherichia coli K-12
Source: Gene Ontology annotations
Aspect: molecular function
Evidence codes: IBA biological aspect of ancestor; IDA direct assay; IEA electronic annotation; IMP mutant phenotype; IPI physical interaction

Genes annotated directly (22):
- csgD (DNA-binding transcriptional dual regulator CsgD): enables, IMP PMID:21421764; IPI with RefSeq:NC_007779.1 PMID:21421764
- fnr (DNA-binding transcriptional dual regulator FNR): enables, IPI with RefSeq:NC_000913.2 PMID:16199562; IPI with RefSeq:NC_000913.2 PMID:18227264; IMP PMID:18683632; IPI with RefSeq:NC_000913.2 PMID:19251855; 2 more
- gadX (DNA-binding transcriptional dual regulator GadX): enables, IMP PMID:11976288
- ttdR: enables, IMP PMID:16804186
- rbsR (DNA-binding transcriptional dual regulator RbsR): enables, IDA PMID:23651393
- zntR: enables, IDA PMID:10608803
- kdpE (DNA-binding transcriptional dual regulator KdpE): enables, IDA PMID:22291906
- yqhC: enables, IMP PMID:20543070; IBA
- lldR (DNA-binding transcriptional dual regulator LldR): enables, IMP PMID:18263722
- phoP (DNA-binding transcriptional dual regulator PhoP): enables, IPI with RefSeq:NC_007779.1 PMID:12813061; IPI with RefSeq:NC_000913.2 PMID:15703297; IEA
- dcuR: enables, IDA PMID:14996819
- cueR (DNA-binding transcriptional dual regulator CueR): enables, IPI with RefSeq:NC_000913.2 PMID:11136469
- fur (DNA-binding transcriptional dual regulator Fur): enables, IPI with RefSeq:NC_000913.3 PMID:20015147
- rcsB: enables, IDA PMID:15901715
- rclR: enables, IDA PMID:24078635
- yhaJ: enables, IDA PMID:27713734
- rpoH (RNA polymerase sigma factor RpoH): enables, IDA PMID:9362499
- lrp (DNA-binding transcriptional dual regulator Lrp): enables, IMP PMID:10216857; IPI with RefSeq:NC_000913.2 PMID:10216857
- nhaR: enables, IDA PMID:9312050
- rpoN (RNA polymerase sigma factor RpoN): enables, IMP PMID:10792721; IPI with RefSeq:NC_002516.2 PMID:10792721; IEA; IBA
- ihfA (integration host factor subunit alpha): enables, IPI with RefSeq:NC_000913.2 PMID:17293415; IPI with RefSeq:NC_000913.2 PMID:8419352; IBA
- fis (DNA-binding transcriptional dual regulator Fis): enables, IMP PMID:9362499

Genes annotated directly: enables, IBA (20):
- pspF (DNA-binding transcriptional dual regulator PspF)
- glrR
- norR (DNA-binding transcriptional dual regulator NorR)
- fhlA
- zraR
- ihfB (integration host factor subunit beta)
- citR (DNA-binding transcriptional repressor CitR)
- tyrR (DNA-binding transcriptional dual regulator TyrR)
- atoC
- hyfR
- leuO (DNA-binding transcriptional dual regulator LeuO)
- ygeV (putative sigma(54)-dependent transcriptional regulator YgeV)
- rtcR
- hupB (DNA-binding protein HU-beta)
- hupA (DNA-binding protein HU-alpha)
- yidZ (DNA-binding transcriptional dual regulator YidZ)
- ybeF (putative DNA-binding transcriptional regulator YbeF)
- prpR (DNA-binding transcriptional dual regulator PrpR)
- dhaR (DNA-binding transcriptional dual regulator DhaR)
- glnG (DNA-binding transcriptional dual regulator NtrC)

Complexes and other annotated entities (4):
- bglJ-rcsB DNA-binding transcription factor complex: enables, IDA PMID:20952573
- FlhDC transcription factor complex: enables, IDA PMID:7961507
- rcsAB DNA-binding transcription factor complex: enables, IDA PMID:10702265
- rcsB DNA-binding transcription factor homodimer: enables, IDA PMID:11566985

GO term: DNA-binding transcription activator activity
A DNA-binding transcription factor activity that activates or increases transcription of specific gene sets.
Identifier: GO:0001216
Parent terms: is a DNA-binding transcription factor activity
